atrial septum primum morphogenesis (GO:0003289)
Mus musculus, miEAA, GO Annotations indirect mature

microRNAs (34):
mmu-miR-1192, mmu-miR-122-5p, mmu-miR-124-3p, mmu-miR-129-5p, mmu-miR-132-3p, mmu-miR-141-3p, mmu-miR-145a-5p, mmu-miR-183-5p, mmu-miR-188-5p, mmu-miR-199a-5p, mmu-miR-1a-3p, mmu-miR-200a-3p, mmu-miR-2136, mmu-miR-23a-3p, mmu-miR-23b-3p, mmu-miR-297a-5p, mmu-miR-297b-5p, mmu-miR-297c-5p, mmu-miR-29b-1-5p, mmu-miR-301b-3p, mmu-miR-30e-5p, mmu-miR-31-5p, mmu-miR-335-3p, mmu-miR-340-5p, mmu-miR-3471,
mmu-miR-34b-5p, mmu-miR-362-5p, mmu-miR-466d-5p, mmu-miR-466i-5p, mmu-miR-466k, mmu-miR-466l-5p, mmu-miR-495-3p, mmu-miR-590-3p, mmu-miR-675-3p
